# 3-dehydroquinate synthase activity

Organism: Schizosaccharomyces pombe
Source: Gene Ontology annotations
Aspect: molecular function
Evidence codes: IEA electronic annotation; ISO sequence orthology

Catalysis of the reaction: 7-phospho-2-dehydro-3-deoxy-D-arabino-heptonate = 3-dehydroquinate + phosphate.

Genes annotated directly (1):
- aro1 (multifunctional aromatic polypeptide Aro1): enables, IEA; ISO

Identifier: GO:0003856
Parent terms: is a carbon-oxygen lyase activity, acting on phosphates
